Gene list: 1,2-Dihydroxybenzene-3,5-Disulfonic Acid Disodium Salt
Species: Homo sapiens
Database: Harmonizome dataset CTD Gene-Chemical Interactions
Link: http://ctdbase.org/detail.go?type=chem&acc=D014013
Set type: chemical
Association: gene-chemical associations by manual literature curation
Measurement: association by literature curation

Genes (40):
- IL1B (interleukin 1 beta)
- MMP9 (matrix metallopeptidase 9)
- HMOX1 (heme oxygenase 1)
- FN1 (fibronectin 1)
- SOD2 (superoxide dismutase 2)
- CASP8 (caspase 8)
- RELA (RELA proto-oncogene, NF-kB subunit)
- HSPA5 (heat shock protein family A (Hsp70) member 5)
- HSPB1 (heat shock protein family B (small) member 1)
- BAD (BCL2 associated agonist of cell death)
- IL24 (interleukin 24)
- MAPK1 (mitogen-activated protein kinase 1)
- BCL2 (BCL2 apoptosis regulator)
- DDIT3 (DNA damage inducible transcript 3)
- SHC1 (SHC adaptor protein 1)
- JAK2 (Janus kinase 2)
- PLN (phospholamban)
- NFKB1 (nuclear factor kappa B subunit 1)
- BECN1 (beclin 1)
- CASP9 (caspase 9)
- CXCL2 (C-X-C motif chemokine ligand 2)
- NOS3 (nitric oxide synthase 3)
- CTSB (cathepsin B)
- NFE2L2 (NFE2 like bZIP transcription factor 2)
- CASP3 (caspase 3)
- RHOA (ras homolog family member A)
- CXCL1 (C-X-C motif chemokine ligand 1)
- IFNG (interferon gamma)
- MMP1 (matrix metallopeptidase 1)
- MAPK3 (mitogen-activated protein kinase 3)
- AGT (angiotensinogen)
- PRKN (parkin RBR E3 ubiquitin protein ligase)
- TGFB1 (transforming growth factor beta 1)
- NDRG1 (N-myc downstream regulated 1)
- BAX (BCL2 associated X, apoptosis regulator)
- EIF2A (eukaryotic translation initiation factor 2A)
- SP1 (Sp1 transcription factor)
- TNF (tumor necrosis factor)
- ATF4 (activating transcription factor 4)
- ATF6 (activating transcription factor 6)
